tRNA-uridine aminocarboxypropyltransferase activity
Sus scrofa, Gene Ontology annotations

Catalysis of the reaction: a uridine in tRNA + S-adenosyl-L-methionine = a 3-[(3S)-3-amino-3-carboxypropyl]uridine in tRNA + S-methyl-5'-thioadenosine + H+.

Identifier: GO:0016432
Parent terms: is a transferase activity, transferring alkyl or aryl (other than methyl) groups; is a catalytic activity, acting on a tRNA
Aspect: molecular function
Evidence codes: IBA biological aspect of ancestor; IEA electronic annotation

Genes annotated directly (2):
- DTWD1 (DTW domain containing 1): enables, IEA; IBA
- DTWD2 (DTW domain containing 2): enables, IEA
